Gene list: GOMF_BENZALDEHYDE_DEHYDROGENASE_NADPLUS_ACTIVITY
Species: Homo sapiens
Database: MSigDB 2026.2.Hs, GO molecular function
Description: benzaldehyde dehydrogenase (NAD+) activity
Exact source: GO:0018479

Members (5):
- ADH4 (alcohol dehydrogenase 4 (class II), pi polypeptide)
- ALDH1A1 (aldehyde dehydrogenase 1 family member A1)
- ALDH1B1 (aldehyde dehydrogenase 1 family member B1)
- ALDH3A1 (aldehyde dehydrogenase 3 family member A1)
- ALDH3B1 (aldehyde dehydrogenase 3 family member B1)
